Organism: Mus musculus
Source: miEAA, miRBase Seed family mature

microRNAs (3):
mmu-miR-467e-5p, mmu-miR-668-5p, mmu-miR-467h

microRNA set: UAAGUGU
